Terminal nucleotidyltransferase 4B (TENT4B)
Therapeutic Target Database, clinical trial target

Gene: TENT4B
Synonyms: Non-canonical poly(A) RNA polymerase PAPD5; PAP-associated domain-containing protein 5; Terminal guanylyltransferase; Terminal uridylyltransferase 3; TUTase 3; Topoisomerase-related function protein 4-2; TRF4-2
Class: DNA polymerase type-B
EC number: EC 2.7.7.-; EC 2.7.7.19
Function: Terminal nucleotidyltransferase that catalyzes preferentially the transfer of ATP and GTP on RNA 3' poly(A) tail creating a heterogeneous 3' poly(A) tail leading to mRNAs stabilization by protecting mRNAs from active deadenylation (PubMed:21788334, PubMed:30026317). Also functions as a catalytic subunit of a TRAMP-like complex which has a poly(A) RNA polymerase activity and is involved in a post-transcriptional quality control mechanism. Polyadenylation with short oligo(A) tails is required for the degradative activity of the exosome on several of its nuclear RNA substrates. Doesn't need a cofactor for polyadenylation activity (in vitro) (PubMed:21788334, PubMed:21855801). Required for cytoplasmic polyadenylation of mRNAs involved in carbohydrate metabolism, including the glucose transporter SLC2A1/GLUT1 (PubMed:28383716). Plays a role in replication-dependent histone mRNA degradation, probably through terminal uridylation of mature histone mRNAs. May play a role in sister chromatid cohesion (PubMed:18172165). Mediates 3' adenylation of the microRNA MIR21 followed by its 3'-to-5' trimming by the exoribonuclease PARN leading to degradation (PubMed:25049417). Mediates 3' adenylation of H/ACA box snoRNAs (small nucleolar RNAs) followed by its 3'-to-5' trimming by the exoribonuclease PARN which enhances snoRNA stability and maturation (PubMed:22442037). {ECO:0000269|PubMed:18172165, ECO:0000269|PubMed:21788334, ECO:0000269|PubMed:21855801, ECO:0000269|PubMed:22442037, ECO:0000269|PubMed:25049417, ECO:0000269|PubMed:28383716, ECO:0000269|PubMed:30026317}.

Drugs by highest clinical status
Phase 1: GSK3965193
